Organism: Homo sapiens
Source: Harmonizome dataset CTD Gene-Chemical Interactions
Set type: chemical
Association: gene-chemical associations by manual literature curation
Measurement: association by literature curation

Genes (239):
ACACA, ACHE, ACSL6, ADM2, ADRB1, ADRB2, AGTR2, AKT1, ALAD, ALDH1A1, ALOX5, APP, ARRB1, ATF6, ATM, ATR, AVP, BAD, BAX, BCL2, BDNF, BIRC2, BIRC5, BMI1, BRAF,
BRCA1, CACNA1C, CACNA1D, CACNA2D1, CALB1, CALCRL, CARTPT, CASP1, CASP12, CASP3, CASP9, CAT, CCL2, CCNA2, CCNB1, CCND1, CCND2, CCNE1, CCS, CDH1, CDK4, CDK6, CDKN1A, CDKN1B, CHAT,
CHEK2, CHGB, CHRNA1, CHRNA2, CHRNA3, CHRNA4, CHRNA5, CHRNA6, CHRNA7, CHRNB2, CHRNB4, CNR1, CORT, CREB1, CRH, CSF2, CXCL1, CXCL8, CXCR4, CYCS, CYP11A1, CYP1A1, CYP1A2, CYP26A1, CYP2A13,
CYP2A6, CYP2B6, CYP2E1, DNM1L, DRD1, DRD2, E2F1, E2F2, E2F3, E2F4, E2F5, EDNRB, EEF2, EGFR, EGR1, EIF4EBP1, FAS, FASLG, FASN, FGF2, FMO3, FN1, FOS, FOSB, FOXO1,
FSHB, FYN, G6PD, GAP43, GATA2, GATA4, GATA6, GPX1, GSK3A, GSK3B, GSR, GSTA4, H2AX, HAVCR1, HIF1A, HINT1, HMOX1, HRAS, HSD11B2, HSD17B1, HSP90AA1, HSPA5, HTR1A, HTR1B, HTR2A,
ICAM1, IGF1, IGF1R, IL10, IL12A, IL12B, IL1A, IL1B, IL2, IL6, IL7, INSR, ITGA2B, ITGB1, ITGB3, IVL, JUN, KNG1, LCK, LCP1, LEP, LHB, LYSMD3, MAPK1, MAPK3,
MAPK8, MBP, MCL1, MGP, MMP1, MMP13, MMP2, MMP3, MMP9, MPO, MT3, MYC, NAMPT, NANOG, NEFM, NFATC2, NFKB1, NFKBIA, NOS2, NOTCH4, NOX4, NPY, NR1H3, NR3C1, NR5A1,
NTRK2, OPRD1, OPRL1, OPRM1, PARP1, PCNA, PDGFB, PDGFRB, PENK, PLAT, PLAUR, PLCG1, PLEKHG1, PNOC, POMC, PON1, POU5F1, PRKAA2, PRKCA, PRKCB, PRKCZ, PTGES, PTGS2, RAF1, RAMP1,
RAMP2, RAMP3, RB1, RBFOX3, RBL1, RBL2, RELA, RPTOR, RYR2, SIRT1, SLC18A3, SLC1A1, SLC22A2, SLC5A7, SLC6A3, SNAI1, SOD1, SOD2, SP1, SPP1, SRC, STAR, STAT3, TBXA2R, TFDP1,
TH, TJP1, TNF, TP53, TRPV1, TSPO, UBA2, UGT1A3, UGT1A4, UGT1A9, VEGFA, VIM, XIAP, ZFP36

Set: Nicotine
An N-alkylpyrrolidine that consists of N-methylpyrrolidine bearing a pyridin-3-yl substituent at position 2. It has been isolated from Nicotiana tabacum. (Chemical Entities of Biological Interest Ontology, CHEBI_18723)
Link: http://ctdbase.org/detail.go?type=chem&acc=D009538
